IRF1 (interferon regulatory factor 1)
Homo sapiens, ChEA3 tissue library, skin

Content: genes co-expressed with the factor in samples of this tissue

Co-expressed genes (300):
IFNAR2 APOL6 CIITA RP13-672B3.5 NUTF2P5 NLRC5 TNFAIP2 DENND3 ANKLE2 NCKAP1L DOCK2 BIRC3 IL10RA CYTH4 MYO1G RNF213 MYO1F CFLAR TNF CTD-2036J7.1 FMNL3 CD74 CYTIP ACAP1 SPN
CXCL9 APOL3 KLHL6 NFKBIA FMNL1 IL21R GBP5 SNX20 SIGLEC1 TFEC CXCL10 PARVG APOL4 RP11-322D14.1 LAPTM5 DOCK8 IL2RB PTPRC CD2 HLA-DPB1 SYNE3 MARCKSL1P1 CD53 CYBB AKNA
GVINP1 BIN2 PDSS1P1 PIK3CG PTPRCAP PCNX1 AOAH TOMM20P2 RP11-767L7.2 KCNB1 HLA-DPA1 NKG7 SASH3 HLA-DQA1 PIK3R5 ACOT11 ARHGAP30 E2F3P1 IKZF3 WDFY4 SAMHD1 TBX21 ADCY7 SAMD4A AKAP13
MTAPP2 NLRC3 GBP4 RP11-193I22.2 PTPN7 CD226 CTSS IKZF1 ITGB2 FGD3 FGD2 IL2RG LILRB4 CD48 ARHGAP45 DOCK10 TIFAB HLA-DOA SLCO2B1 CD84 HLA-DMB CCDC88B LCP1 ITGAL TNFAIP3
TNFRSF1B TAP1 HLA-F CORO1A CLEC2D CARINH CD4 TBC1D10C RCSD1 ARHGAP9 WTIP GBP1 PLCB2 GBP2 ZNF831 GPR132 HLA-DRA CCR7 RP11-1094M14.8 CXCL11 JAML TRAF1 ADA2 SLAMF1 CYLD
PARP14 PSD4 CHFR TAGAP FUT7 C15orf40 PSTPIP1 USF1P1 C2 PCSK7 ITK C1QB TRAF3IP3 PLEKHM1P1 MPV17L ZNF354B ALOX5 ZBTB12BP MS4A6A CD80 PEX26 RASEF ZC3H11D CYP3A5 ANKRD44
ATP6V0CP1 NPIPB4 HLA-E RP11-686D22.10 HCK TEP1 CXCR3 NUAK2 CHST12 CD3D CD163 MPEG1 CD38 HAVCR2 TLR8 ITGB7 CD86 ITGAX IRAK2 CCL5 IL4I1 BATF GPR17 HIVEP2 SPOCK2
KLRD1 CD3E RILPL2 ELMO1 REL UBD CCDC125 CXCR2P1 FYB1 METTL21A TRIM56 CXCL2 RASSF2 NFAM1 ITGAM APOL1 TMC8 PDHA1P1 POLR2J3 TNFRSF9 CSF1R FLT3 VAV1 TSPOAP1 RP11-395C17.1
C1QC IRF8 FCGR2C TCF7 NAPSB CCR5 GIMAP5 PEAK1 NCF1B FGL2 S1PR4 RASAL3 ENTPD1 RP11-136F16.2 C12orf76 HCLS1 AL136097.1 HELB P2RY10 ARHGAP4 TESPA1 TRAJ28 SPI1 ZC3H12D TIGD1
TNFRSF4 C11orf21 ST3GAL2 CLEC7A PPP1R1AP1 STAB1 PARP15 LAIR1 PLEK TRAJ29 TRAJ17 NBPF10 WDR74 DIP2C-AS1 CYB5R4 TTC7B SELPLG B4GALNT2 NFKBID UBASH3A TRAJ13 PDE4DIP LRCH3 TRAJ18 FNBP1
TRAJ9 SLC2A5 ZNF445 ERAP1 CALHM6 TRAJ44 ZNF264 FGR ATXN3 GPR174 ADAMDEC1 ABCD2 CLEC10A WAS NFKBIZ FLCN FAM78A AMPD3 TRAJ8 RASSF4 AC096921.2 HLA-DRB1 TRAJ31 TCAF2 GADL1
OR2I1 SKAP1 SLC35E3 CD244 STAT1 TLR1 SYNRG MS4A4E TRAJ45 TRAJ20 SLC43A2 AL023806.1 TRAJ1 ZNF562 KIAA1328 GPRIN3 JAK3 PPP1R16B WIPF1 APOBEC3G SLAMF8 RELB ACSF3 IKBKB TRAJ7
